# GOBP_GLUCAN_BIOSYNTHETIC_PROCESS

Organism: Mus musculus
Source: MSigDB 2026.2.Mm, GO biological process

glucan biosynthetic process

Members (51):
Acadm, Agl, Akt1, Akt2, C1qtnf2, Cd36, Dyrk2, Enpp1, Epm2a, Epm2aip1, Esrrb, Gbe1, Gck, Gfpt1, Grb10, Gsk3b, Gyg1, Gys1, Gys2, Igf1, Igf2, Inpp5k, Ins1, Ins2, Insr,
Irs1, Irs2, Khk, Mir1a-1, Mir1a-2, Mtor, Nhlrc1, Nr1d1, Pask, Per2, Pgm1, Pgm2, Ppp1ca, Ppp1cb, Ppp1r3a, Ppp1r3b, Ppp1r3c, Ppp1r3d, Ppp1r3e, Ppp1r3f, Ppp1r3g, Prkag3, Ptges3, Pth, Sorbs1,
Ugp2

Exact source: GO:0009250
